# Short Rib-Polydactyly Syndrome

Organism: Homo sapiens
Source: DisGeNET, curated associations
Class: Disease or Syndrome

Associated genes (13):
- NEK1 (NIMA related kinase 1): score 0.51; CTD, GENOMICS_ENGLAND; 2 papers
- WDR35 (WD repeat domain 35): score 0.42; CTD; 0 papers
- IFT52 (intraflagellar transport 52): score 0.41; CTD; 0 papers
- KIAA0586 (KIAA0586): score 0.32; CTD; 0 papers
- DYNC2H1 (dynein cytoplasmic 2 heavy chain 1): score 0.32; CTD; 1 papers
- DYNC2I2 (dynein 2 intermediate chain 2): score 0.32; CTD; 0 papers
- DYNC2LI1 (dynein cytoplasmic 2 light intermediate chain 1): score 0.31; CTD; 0 papers
- DYNC2I1 (dynein 2 intermediate chain 1): score 0.31; CTD; 0 papers
- DYNLT2B (dynein light chain Tctex-type 2B): score 0.31; CTD; 0 papers
- IFT140 (intraflagellar transport 140): score 0.30; CTD; 0 papers
- IFT172 (intraflagellar transport 172): score 0.30; CTD; 0 papers
- TTC21B (tetratricopeptide repeat domain 21B): score 0.30; CTD; 0 papers
- CEP120 (centrosomal protein 120): score 0.30; CTD; 0 papers

UMLS: C0036996
